inositol-5-diphosphate-1,2,3,4,6-pentakisphosphate diphosphatase activity
Bos taurus, Gene Ontology annotations

Catalysis of the reaction: 5-diphospho-1D-myo-inositol 1,2,3,4,6-pentakisphosphate + H2O = 1D-myo-inositol 1,2,3,4,5,6-hexakisphosphate + phosphate + H+.

Identifier: GO:0052845
Parent terms: is a inositol diphosphate pentakisphosphate diphosphatase activity
Aspect: molecular function
Evidence codes: IBA biological aspect of ancestor; IEA electronic annotation; ISS sequence or structural similarity

Genes annotated directly (2):
- NUDT3 (nudix hydrolase 3): enables, ISS; IBA; IEA
- NUDT10 (nudix (nucleoside diphosphate linked moiety X)-type motif 10): enables, IBA
